# skeletal muscle (part 3 of 4)

Organism: Rattus norvegicus
Source: TISSUES (Jensen lab), experiments channel; confidence from 1 to 5
Aspect: BrendaTissueOBO
Further genes annotated only to more specific terms: 356

A usually voluntary muscle made up of elongated, multinucleated, transversely striated muscle fibers, having principally bony attachments.

Genes annotated directly: confidence 1, MIT, continued:
Pitpnm2 Pitrm1 Pitx3 Pja1 Pkd1 Pkd2 Pkdcc Pkml1 Pkn2 Pknox1 Pknox2 Pkp4 Pla2g15 Pla2g2a Pla2g2d Pla2g4b Pla2g6 Pla2g7 Plaat1 Plac8 Plac9 Plagl2 Plbd1 Plbd2 Plcd1
Plcd3 Plcl2 Pld3 Pld4 Plekha2 Plekha3 Plekha4 Plekhb1 Plekhf1 Plekhf2 Plekhg2 Plekhg5 Plekhh3 Plekhj1 Plekhm1 Plekho2 Plgrkt Plin3 Plin4 Plin5 Plk2 Plod2 Plp2 Plpbp Pls3
Plscr1 Plscr4 Pltp Plvap Plxdc2 Plxna1 Plxna2 Plxnb2 Plxnd1 Pm20d2 Pmf1 Pml Pmm1 Pmm2 Pms1 Pms2 Pmvk Pnisr Pnkp Pnma8b Pno1 Pnp Pnpla6 Pnpla7 Pnpt1
Poc1b Poc5 Podxl Podxl2 Pofut1 Pofut2 Pofut3 Pofut4 Pogk Poglut1 Poglut2 Poglut3 Pola2 Pold1 Pold2 Pold4 Poldip3 Pole4 Polg Poll Polm Polr1a Polr1b Polr1c Polr1e
Polr1f Polr1g Polr1h Polr2a Polr2b Polr2c Polr2d Polr3b Polr3c Polr3d Polr3e Polr3f Polr3gl Polr3h Polrmt Pom121 Pomgnt1 Pomgnt2 Pomk Pomt1 Pomt2 Pon2 Pon3 Pop4 Pop5
Pop7 Porcn Pot1 Pou6f1 Ppan Ppara Ppargc1a Ppargc1b Ppcs Ppfibp1 Ppfibp2 Pphln1 Ppic Ppie Ppih Ppil1 Ppil2 Ppil4 Ppl Ppm1d Ppm1f Ppm1g Ppm1j Ppm1k Ppm1l
Ppme1 Ppp1r11 Ppp1r13b Ppp1r13l Ppp1r14a Ppp1r15b Ppp1r16a Ppp1r18 Ppp1r26 Ppp1r37 Ppp1r7 Ppp2r1b Ppp2r2d Ppp2r3c Ppp2r5b Ppp2r5d Ppp2r5e Ppp3cc Ppp4c Ppp4r1 Ppp4r2 Ppp4r3a Ppp4r3b Ppp6r1 Ppp6r2
Ppp6r3 Pprc1 Ppwd1 Pqbp1 Pradc1 Pramef8 Prcc Prcp Prdm15 Prdm4 Prdm8 Prdx4 Prelid1 Prelid3b Prelp Prepl Prex1 Prg4 Prickle1 Prickle3 Prickle4 Prima1 Prkaa1 Prkag2 Prkca
Prkcq Prkcsh Prkd2 Prkdc Prkra Prkrip1 Prm1 Prmt2ip Prmt3 Prmt5 Prmt9 Prob1 Procr Prodh1 Prom1 Prorp Prorsd1 Pros1 Proser1 Proser3 Prpf18 Prpf3 Prpf38a Prpf38b Prpf39
Prpf4 Prpf40a Prpf4b Prpf8 Prr3 Prr32 Prrc1 Prrc2b Prrg2 Prrt1 Prrx1 Prss23 Prss53 Prtfdc1 Prune1 Prxl2a Prxl2c Psen1 Pskh1 Psmb10 Psmb6l1 Psmb8 Psmc3ip Psmc6 Psmd5
Psmd8 Psmd9 Psme3 Psme3ip1 Psmf1 Psmg1 Psmg2 Psmg3 Psmg4 Pspc1 Psph Pstk Pstpip2 Ptar1 Ptbp2 Ptcd1 Ptcd2 Ptcd3 Ptdss2 Ptges2 Ptges3 Ptgis Ptgr1 Ptgr2 Ptmal5
Ptpdc1 Ptpn12 Ptpn14 Ptpn9 Ptprg Ptprk Ptrh2 Ptrhd1 Pum1 Pum2 Pum3 Pura Pus1 Pus3 Pus7 Pusl1 Pvr Pwp1 Pwp2 Pwwp2a Pwwp2b Pwwp3a Pxdc1 Pxk Pxmp4
Pxylp1 Pycard Pycr1 Pycr2 Pygo2 Pyroxd1 Q6TXE7_RAT Q7TQ77_RAT Qki Qng1 Qrich1 Qrsl1 Qser1 Qsox1 Qtman R3hcc1l R3hdm1 Rab11fip2 Rab11fip3 Rab18 Rab1b Rab20 Rab21 Rab22a Rab23
Rab29 Rab2b Rab30 Rab31 Rab34 Rab35 Rab3a Rab3gap1 Rab3gap2 Rab3il1 Rab40b Rab40c Rab43 Rab5c Rab9a Rabgap1 Rabgap1l Rabgef1 Rabl3 Rac2 Rad1 Rad17 Rad21 Rad50 Rad51d
Rad52 Rad9a Rae1 Rai14 Rai2 Ralgapa2 Ralgapb Ramac Ramp1 Ramp2 Ranbp1 Ranbp10 Ranbp2 Ranbp9 Rangap1 Rap1a Rap1gap2 Rap1gds1 Rap2b Rap2c Rapgef1 Rapgef2 Raph1 Rapsn Rarg
Rarres1 Rarres2 Rars1 Rars2 Rasa1 Rasa3 Rasa4 Rasd2 Rasgrp2 Rasgrp3 Rasip1 Rasl12 Rassf1 Rassf4 Rassf8 Raver1 Rb1cc1 Rbbp4 Rbbp5 Rbbp6 Rbbp8 Rbbp9 Rbis Rbks Rbm14
Rbm15 Rbm17 Rbm18 Rbm19 Rbm20 Rbm22 Rbm25l1 Rbm26 Rbm27 Rbm28 Rbm3 Rbm33 Rbm34 Rbm4 Rbm42 Rbm45 Rbm48 Rbm5 Rbm6 Rbm7 Rbm8a Rbms1 Rbms2 Rbms3 Rbmx
Rbmx2 Rbmxl1 Rbp7 Rbpj Rbsn Rc3h2 Rcan1 Rcan2 Rcbtb1 Rcbtb2 Rcc1 Rcc1l Rcc2 Rce1 rCG_33321 rCG_34378 rCG_42402 rCG_63270 Rcl1 Rcn1 Rcor1 Rcor1-2 Rcor3 Rdh10 Rdh13
Rdh14 Rdm1 Reck Recql Recql5 Reep1 Reep3 Reep6 Rela Relb Relch Rell1 Relt Rem1 Repin1 Rer1 Rere Resf1 Rest Retn Retreg1 Retreg2 Retreg3 Retsat Rev3l
Rex1bd Rexo1 Rexo2 Rexo4 Rfc2 Rfc3 Rfc5 Rfesd Rffl Rflnb Rfng Rft1 Rftn1 Rftn2 Rfx1 Rfx2 Rfxank RGD1311745 Rgl1 Rgl2 Rgma Rgmb Rgp1 Rgs10 Rgs2
Rgs3 Rhbdd2 Rhbdd3 Rhbdf1 Rhbdf2 Rhobtb1 Rhobtb2 Rhobtb3 Rhog Rhoj Rhot1 Rhot2 Ric1 Ric8b Rilp Rin2 Rin3 Ring1 Rint1 Riok1 Riok2 Riok3 Riox1 Riox2 Ripk2
Ripor1 Rit1 Rita1 Rlf Rlig1 Rmc1 Rmdn1 Rmdn3 Rmi1 Rmnd1 Rmnd5a Rmp24 Rmp64 Rn50_13_0801.2 Rn50_1_1359.1 Rn50_1_2682.1 Rn50_20_0464.2 Rnase2 Rnaseh1 Rnaseh2b Rnaseh2c Rnd3 Rnf103 Rnf11 Rnf115
Rnf121 Rnf122 Rnf123 Rnf126 Rnf13 Rnf139 Rnf14 Rnf141 Rnf144b Rnf145 Rnf146 Rnf149 Rnf150 Rnf166 Rnf167 Rnf168 Rnf170 Rnf181 Rnf185 Rnf19a Rnf19b Rnf2 Rnf20 Rnf214 Rnf215
Rnf216 Rnf217 Rnf220 Rnf25 Rnf26 Rnf31 Rnf34 Rnf38 Rnf40 Rnf41 Rnf44 Rnf5 Rnf6 Rnf7 Rnf8 Rnft1 Rngtt Rnls Rnpc3 Rnps1 Ro60 Rogdi Rora Rorc Rp9
Rpa1 Rpa2 Rpain Rpap1 Rpe Rpf1 Rpf2 Rpia Rpl22l1 Rpl23a-ps20 Rpl31l4 Rpl36l2 Rpl7l1 Rpl8-ps7 Rplp2l2 Rpp14 Rpp30 Rpp38 Rpp40 Rprd1a Rprd1b Rps12l1 Rps17l3 Rps18l1 Rps19bp1
Rps19l4 Rps21-2 Rps24l7 Rps4x-ps13 Rps6ka3 Rps6ka4 Rps6ka5 Rps6kb2 Rps6kc1 Rps8-ps17 Rptor Rpusd1 Rpusd3 Rpusd4 Rragc Rras Rras2 Rrbp1 Rreb1 Rrm1 Rrm2b Rrn3 Rrp1 Rrp12 Rrp15
Rrp1b Rrp36 Rrp7a Rrp8 Rrp9 Rrs1 Rsbn1l Rsf1 Rsrc2 Rsrp1 Rsu1 RT1-A2 RT1-Bb RT1-CE1 RT1-CE10 RT1-CE15 RT1-CE16 RT1-CE4 RT1-CE5 RT1-CE7 RT1-Db1 RT1-N3 RT1-T24-4 Rtca Rtel1
Rtf1 Rtf2 Rtl6 Rtn3 Rtn4ip1 Rufy1 Rufy3 Rundc1 Runx1 Rusc2 Rusf1 Ruvbl2 Rwdd1 Rwdd2b Rwdd3 Rwdd4 Rxrb Rxylt1 Rybp S100a11 S100a13 S100a16 S1pr2 S1pr3 Sac3d1
Sacm1l Sacs Sae1 Safb2 Samd4a Samd8 Samtor Sap130 Sap18 Sap18-ps1 Sap25 Sap30 Sap30bp Sap30l Sarnp Sars2 Sash1 Sat1 Sat2 Satb1 Sav1 Saysd1 Sbds Sbf1 Sbf2
Sbk2 Sbno1 Sbno2 Sc5d Scaf11 Scamp4 Scap Scaper Scara3 Scara5 Scarf2 Scd2 Scgb1a1 Sclt1 Scly Scmh1 Scnm1 Sco1 Scoc Scpep1 Scrib Scrn2 Scrn3 Scube2 Scx
Scyl1 Scyl2 Scyl3 Sdad1 Sde2 Sdf2 Sdf2l1 Sdhaf4 Sdr39u1 Sec11c Sec13 Sec14l1 Sec14l5 Sec16a Sec22a Sec22b Sec23a Sec23b Sec23ip Sec24a Sec24b Sec24c Sec24d Sec31b Sec61a1
Sec61a2 Sec63 Secisbp2 Secisbp2l Sel1l Sel1l3 Selenon Selenos Sema3b Sema3c Sema3f Sema3g Sema4c Sema6a Sema6d Sema7a Senp2 Senp3 Senp6 Senp7 Senp8 Sephs1 Sepsecs Septin10 Septin11
Septin2 Septin5 Septin7 Septin9 Serac1 Serf1 Sergef Serhl2 Serinc2 Serpinb1a Serpinb6a Serpine1 Sertad1 Sertad2 Sesn1 Sesn2 Sesn3 Sestd1 Setd1b Setd2 Setd3 Setd4 Setd5 Setd6 Setdb1
Setdb2 Setx Sf1 Sf3a1 Sf3a2 Sf3a3 Sf3b1 Sf3b2 Sf3b3 Sf3b4 Sf3b5 Sf3b6 Sfmbt1 Sfr1 Sfrp2 Sfswap Sft2d1 Sft2d2 Sftpc Sfxn5 Sgcd Sgce Sgf29 Sgms1 Sgpl1
Sgpp1 Sgsm3 Sgtb Sh2b2 Sh3bgrl Sh3bgrl2 Sh3bgrl3 Sh3d19 Sh3glb2 Sh3pxd2a Sh3rf2 Sharpin Shb Shc1 She Shisa2 Shisa5 Shld1 Shmt1 Shmt2 Shoc2 Siae Siah1 Siah2 Sidt2
Sik3 Sike1 Sil1 Sin3a Sipa1 Sipa1l2 Sipa1l3 Siral1 Sirt3 Sirt4 Sirt5 Sirt6 Siva1 Six1 Six4 Skap2 Skic3 Skil Slain2 Slc12a6 Slc12a7 Slc12a9 Slc15a4 Slc16a10 Slc16a6
Slc18b1 Slc1a5 Slc20a1 Slc22a17 Slc22a18 Slc22a23 Slc22a5 Slc23a2 Slc25a15 Slc25a16 Slc25a19 Slc25a23 Slc25a25 Slc25a28 Slc25a29 Slc25a32 Slc25a33 Slc25a34 Slc25a35 Slc25a36 Slc25a38 Slc25a39 Slc25a42 Slc25a44 Slc25a46
Slc26a10 Slc26a6 Slc27a4 Slc2a12 Slc2a13 Slc2a8 Slc30a1 Slc30a3 Slc30a5 Slc30a6 Slc30a9 Slc31a1 Slc31a2 Slc33a1 Slc33a2 Slc35a2 Slc35b2 Slc35b4 Slc35c1 Slc35c2 Slc35d1 Slc35e1 Slc35e3 Slc35e4 Slc35f5
Slc36a1 Slc37a1 Slc37a3 Slc38a10 Slc38a12 Slc38a2 Slc38a3 Slc38a4 Slc38a7 Slc39a10 Slc39a13 Slc39a14 Slc39a3 Slc39a7 Slc39a9 Slc41a1 Slc43a1 Slc43a2 Slc45a4 Slc46a3 Slc49a4 Slc4a1ap Slc50a1 Slc61a1 Slc66a1
Slc68a1 Slc6a6 Slc71a2 Slc7a2 Slc7a6 Slc7a6os Slc7a8 Slc8b1 Slc9a6 Slc9a8 Slco2b1 Slco3a1 Slco5a1 Slf2 Slfn9 Slirp Slmap Sln Slu7 Slx1b Slx4 Slx9 Smad3 Smad5 Smad6
Smagp Smap1 Smap2 Smarca2 Smarca5 Smarcad1 Smarcal1 Smarcc1 Smarcc2 Smarcd2 Smarce1 Smc2 Smc5 Smc6 Smchd1 Smco4 Smcr8 Smg5 Smg6 Smg7 Smg8 Smg9 Smim10l1 Smim14 Smim15
Smim19 Smim26 Smim3 Smim7 Smim8 Smndc1 Smo Smoc2 Smox Smpd1 Smpd2 Smpd3 Smpd4 Smpdl3a Smpdl3b Sms Smtn Smu1 Smug1 Smurf1 Smurf2 Smyd4 Smyd5 Snai1 Snai3
Snap47 Snapc1 Snapc2 Snapc3 Snapc5 Snapin Snrk Snrnp200 Snrnp25 Snrnp35 Snrnp40 Snrnp48 Snrpa Snrpa1 Snrpb2 Snrpc Snrpd1 Snrpd2 Snrpe Snrpf Snrpg Snrpgl1 Sntb1 Snu13 Snu13-ps5
Snupn Snw1 Snx1 Snx10 Snx11 Snx12 Snx13 Snx14 Snx15 Snx16 Snx17 Snx18 Snx19 Snx2 Snx24 Snx25 Snx27 Snx29 Snx33 Snx5 Snx6 Snx7 Snx8 Snx9 Sobp
Socs2 Socs3 Socs5 Socs6 Son Sorbs1 Sorbs3 Sos2 Sox17 Sox18 Sox6 Sox7 Sp1 Sp100 Sp110 Sp140 Sp2 Spag9 Spart Spast Spata2 Spata24 Spata7 Spats2l Spcs1
Spcs2 Spcs3 Specc1 Specc1l Spen Spg11 Spg21 Spg7 Sphk2 Spin1 Spindoc Spint2 Spire1 Spns1 Spon2 Spopl Spout1 Sppl2a Sppl3 Spred2 Spring1 Sprtn Spry2 Spry4 Spryd3
Spryd4 Spryd7 Spsb1 Spsb4 Sptbn1 Sptlc2 Sptssa Sqor Sra1 Srbd1 Src Srcap Srebf1 Srebf2 Srek1 Srek1ip1 Srf Srfbp1 Srgap2 Sri Srp19 Srp54a Srp68 Srp72 Srp9
Srpk1 Srpx Srr Srrd Srrm1 Srrt Srsf1 Srsf10 Srsf3 Srsf4 Srsf6 Srsf7 Srsf9 Ssbp3 Ssbp4 Ssc4d Ssc5d Ssh1 Ssh2 Ssh3 Ssna1 Sspn Ssr1 Ssr2 Ssrp1
Ssu72 Ssx2ip St3gal1 St3gal3 St3gal4 St3gal6 St6galnac4 St6galnac6 St7l St8sia5 Stab1 Stag1 Stag2 Stam2 Stard10 Stard7 Stard8 Stat3 Stat5b Stat6 Stau1 Stau2 Stc2 Steap3 Steap4
Steep1 Stim2 Stimate Stk10 Stk11 Stk11ip Stk16 Stk17b Stk3 Stk38l Stk4 Stk40 Stmn2 Stn1 Stom Stoml1 Ston2 Strada Strap Strbp Strip1 Strn Stt3b Stx16 Stx17
Stx18 Stx2 Stx6 Stxbp1 Stxbp3 Stxbp4 Stxbp5 Stxbp6 Styx Styxl2 Suclg2 Suco Suds3 Sufu Sugp2 Sugt1 Sulf1 Sulf2 Sumf1 Sumo4 Sun1 Supt16h Supt3h Supt4h1 Supt6h
Supt7l Surf6 Susd2 Susd4 Susd6 Svep1 Svip Swap70 Swi5 Swsap1 Swt1 Syap1 Syde1 Sympk Sync Syncrip Synj2 Synj2bp Syvn1 Szt2 Tab1 Tacc1 Taco1 Tada1 Tada2a
Tada2b Tada3 Taf11 Taf12 Taf13 Taf1d Taf2 Taf5l1 Taf6l Taf7 Taf8 Taf9 Tamalin Tamm41 Tango6 Tank Taok1 Taok2 Taok3 Tap1 Tapbp Tapbpl Tapt1 Tarbp2 Tars3
Tatdn1 Tatdn3 Tax1bp1 Tax1bp3 Tbc1d1 Tbc1d10a Tbc1d10b Tbc1d10c Tbc1d13 Tbc1d14 Tbc1d15 Tbc1d17 Tbc1d19 Tbc1d20 Tbc1d22a Tbc1d22al Tbc1d25 Tbc1d31 Tbc1d4 Tbc1d5 Tbc1d7 Tbc1d8 Tbc1d9b Tbcc Tbccd1
Tbcd Tbck Tbl1x Tbl1xr1 Tbl2 Tbl3 Tbpl1 Tbrg1 Tbx15 Tbx2 Tcaf1 Tcaim Tcea1 Tcea2 Tceal1 Tceal5 Tceal7 Tceal8 Tceal9 Tceanc Tceanc2 Tcerg1 Tcf15 Tcf20 Tcf25
Tcf7l1 Tcf7l2 Tchp Tcirg1 Tcof1 Tdg Tdp2 Tdrd3 Tead1 Tead3 Tead4 Tecpr1 Tefm Tek Telo2 Tent2 Tent4b Tent5a Tepsin Terf1 Terf2 Terf2ip Tesk2 Tet2 Tet3
Tex10 Tex2 Tex264 Tfb2m Tfcp2 Tfdp1 Tfdp2 Tfe3 Tfeb Tfg Tfip11 Tgds Tgfb1 Tgfb1i1 Tgfb2 Tgfbi Tgfbr1 Tgfbrap1 Tgm2 Tgs1 Thada Thap11 Thap2 Thap3 Thap4
Thap7 Thbs1 Thbs2 Them4 Them6 Thg1l Thnsl1 Thnsl2 Thoc1 Thoc2 Thoc3 Thoc5 Thoc6 Thoc7 Thrap3 Thrb Thsd1 Thtpa Thumpd1 Thumpd2 Thumpd3 Thyn1 Tia1 Tial1 Tie1
Tigd2 Tigd4 Timcc Timm10 Timm21 Timm22 Timm8a1 Timm9 Timmdc1 Timp3 Timp4 Tinagl1 Tinf2 Tiparp Tipin Tipinl1 Tiprl Tirap Tk1 Tkfc Tlcd4 Tle1 Tle2 Tle3 Tlk2
Tln2 Tlnrd1 Tlr3 Tm2d1 Tm2d3 Tm4sf1 Tm6sf1 Tm7sf2 Tm7sf3 Tm9sf1 Tm9sf2 Tm9sf3 Tm9sf4 Tma16 Tma7 Tma7b Tmbim1 Tmbim4 Tmcc1 Tmcc2 Tmcc3 Tmco1 Tmco6 Tmed1 Tmed3
Tmed4 Tmed5 Tmed7 Tmed9 Tmeff2 Tmem100 Tmem106b Tmem115 Tmem116 Tmem117 Tmem120b Tmem123 Tmem126a Tmem127 Tmem128 Tmem129 Tmem131 Tmem131l Tmem132a Tmem135 Tmem140 Tmem141 Tmem143 Tmem150c Tmem160
Tmem161a Tmem161b Tmem165 Tmem167a Tmem167b Tmem167b-ps1 Tmem17 Tmem170b Tmem175 Tmem176a Tmem176b Tmem177 Tmem179b Tmem18 Tmem181 Tmem184b Tmem184c Tmem185a Tmem185b Tmem186 Tmem19 Tmem192 Tmem201 Tmem203 Tmem204
Tmem208 Tmem209 Tmem216 Tmem218 Tmem219 Tmem220 Tmem222 Tmem223 Tmem229b Tmem230 Tmem234 Tmem237 Tmem242 Tmem243 Tmem250 Tmem252 Tmem254 Tmem258b Tmem259 Tmem263 Tmem268 Tmem33 Tmem38b Tmem39a Tmem39b
Tmem41a Tmem41b Tmem42 Tmem43 Tmem50a Tmem50b Tmem60 Tmem62 Tmem63a Tmem63b Tmem64 Tmem65 Tmem70 Tmem80 Tmem87a Tmem87b Tmem88 Tmem9 Tmem94 Tmem97 Tmem98 Tmem9b Tmlhe Tmod3 Tmt1a
Tmtc1 Tmtc4 Tmub1 Tmub2 Tmx2 Tmx3 Tmx4 Tnfaip1 Tnfaip2 Tnfaip3 Tnfrsf12a Tnfrsf13b Tnfrsf1a Tnfrsf26 Tnfsf12 Tnik Tnip1 Tnip2 Tnks Tnp1 Tnp2 Tnpo1 Tnpo2 Tnpo3 Tnrc18
Tnrc6a Tnrc6c Tns3 Toe1 Tollip Tom1 Tom1l1 Tomm34 Tomm40 Tomm40l Tomm70 Top1mt Top3a Top3b Topbp1 Topors Tor1a Tor1aip2 Tor1aip2-2 Tor1b Tor2a Tor3a Tox4 Tp53bp1 Tp53bp2
Tp53i11 Tp53i13 Tp53i3 Tp53inp1 Tp53rka Tp63 Tpd52l1 Tpgs1 Tpk1 Tpmt Tpp1 Tppp Tppp2 Tpr Tpra1 Tpst1 Tpx2 Tra2a Trabd Tradd Traf2 Traf3 Traf4 Traf5 Traf6
Traf7 Trafd1 Trak2 Tram1 Trappc11 Trappc12 Trappc13 Trappc14 Trappc2 Trappc4 Trappc5 Trappc6a Trappc8 Trappc9 Trdmt1 Trex1 Trib1 Trib2 Tril Trim11 Trim16 Trim21 Trim24 Trim25 Trim26
Trim28 Trim33 Trim34 Trim37 Trim39 Trim41 Trim44 Trim45 Trim47 Trim5 Trim55 Trim65 Trim68 Trim7 Trio Trip11 Trip12 Trip4 Trip6 Trir Trit1 Trmt1 Trmt10a Trmt10b Trmt10c
Trmt1l Trmt2a Trmt5 Trmt6 Trmu Trnt1 Trpm4 Trpt1 Trub1 Trub2 Tsc1 Tsc2 Tsc22d2 Tsen15 Tsen54 Tsfm Tsg101 Tshz1 Tshz2 Tslig2 Tsn Tsnax Tspan13 Tspan14 Tspan15
Tspan2 Tspan31 Tspan5 Tspan6 Tspan7 Tspyl1 Tsr1 Tsr3 Tssc4 Tstd2 Tstd3 Ttbk2 Ttc13 Ttc14 Ttc17 Ttc19 Ttc23 Ttc27 Ttc28 Ttc32 Ttc33 Ttc38 Ttc39c Ttc4 Ttc5
Ttc7a Ttc9 Ttc9c Ttf1 Tti1 Tti2 Ttl Ttll11 Ttll12 Ttll4 Ttll7 Ttyh2 Tubb6 Tubgcp2 Tubgcp3 Tubgcp5 Tubgcp6 Tulp3 Tulp4 Tusc2 Tusc3 Tut1 Tut7 Twnk Twsg1
Txlna Txlng Txndc11 Txndc12 Txndc15 Txndc16 Txndc17 Txndc5 Txndc9 Tyk2 Tymp Tyrobp Tysnd1 Tyw1 Tyw2 Tyw3 Tyw5 U2af1l4 U2af2 U2surp Uap1 Uap1l1 Uba2 Uba3 Uba5
Ubap1 Ubap2l Ubd Ube2d2 Ube2e1 Ube2e2 Ube2f Ube2h Ube2j1 Ube2k Ube2l6 Ube2o Ube2q1 Ube2ql1 Ube2v1 Ube2z Ube3a Ube3c Ube3d Ube4a Ube4b Ubfd1 Ubiad1 Ubl3 Ubl7
Ublcp1 Ubn1 Ubn2 Ubox5 Ubp1 Ubqln2 Ubqln4 Ubr2 Ubr3 Ubr4 Ubr7 Ubtd1 Ubtd2 Ubxn2a Ubxn4 Ubxn6 Uchl5 Uck1 Uckl1 Ufc1 Ufd1 Ufl1 Ufm1 Ufsp1 Uggt1
Uhmk1 Uhrf2 Uimc1 Ulk1 Umps Unc45a Unc93b1 Unk Upf1 Upf2 Upf3a Upf3b Upp1 Uprt Uqcc1 Uqcc3 Uqcc6 Uqcr10 Uri1 Urm1 Uros Usb1 Usf3 Ush1c Ushbp1
Usp1 Usp10 Usp11 Usp12 Usp14 Usp16 Usp20 Usp21 Usp22 Usp24 Usp25 Usp28 Usp3 Usp30 Usp32 Usp33 Usp36 Usp38 Usp39 Usp40 Usp45 Usp48 Usp5 Usp53 Usp54
Usp7 Usp8 Usp9x Uspl1 Utp11 Utp14a Utp15 Utp18 Utp20 Utp23 Utp25 Utp3 Utp4 Utp6 Utrn Uvrag Uxs1 Uxt Vac14 Vamp4 Vamp7 Vamp8 Vars2 Vash1 Vash2
Vasn Vasp Vcl Vcpip1 Vezt Vgll4 Vipas39 Virma Vkorc1 Vma12 Vma22 Vmac Vopp1 Vps11 Vps13a Vps13c Vps13d Vps16 Vps18 Vps25 Vps26b Vps26c Vps35 Vps35l Vps36
Vps37a Vps37b Vps41 Vps4b Vps50 Vps51 Vps52 Vps53 Vps54 Vps72 Vps8 Vps9d1 Vrk1 Vrk2 Vrk3 Vsig10 Vsig10l Vsir Vstm4 Vta1 Vti1a Vwa1 Vwa7 Wac Wars1
Wars2 Wasf2 Washc2c Washc4 Washc5 Wbp1l Wbp2 Wdfy2 Wdr1 Wdr11 Wdr12 Wdr13 Wdr18 Wdr20 Wdr24 Wdr25 Wdr26 Wdr3 Wdr33 Wdr35 Wdr36 Wdr37 Wdr4 Wdr41 Wdr43
Wdr44 Wdr45 Wdr45b Wdr46 Wdr47 Wdr48 Wdr5 Wdr53 Wdr59 Wdr6 Wdr7 Wdr70 Wdr73 Wdr75 Wdr81 Wdr82 Wdr83 Wdr91 Wdsub1 Wdtc1 Wee1 Wfs1 Whamm Wipf1 Wipi1
Wipi2 Wls Wnk1 Wnt11 Wnt4 Wnt5a Wnt9a Wrap53 Wrap73 Wrnip1 Wsb1 Wtap Wwc3 Wwp2 Wwtr1 Xab2 Xbp1 Xiap Xirp1 Xk Xkr8 Xpa Xpc Xpnpep3 Xpo1
Xpo4 Xpo5 Xpo6 Xpo7 Xpot Xpr1 Xrcc1 Xrcc2 Xrcc4 Xrcc6 Xrn1 Xxylt1 Xylb Yae1 Yaf2 Yap1 Yars1 Yars2 Ybx2 Yes1 Yipf1 Yipf2 Yipf4 Yipf5 Yipf6
Yipf7 Yju2 Yju2b Ypel2 Ypel5 Yrdc Ythdf1 Ythdf2 Ythdf3 Yy1 Zbed3 Zbed4 Zbtb11 Zbtb14 Zbtb16 Zbtb17 Zbtb22 Zbtb35 Zbtb39 Zbtb4 Zbtb40 Zbtb42 Zbtb43 Zbtb44 Zbtb45
Zbtb48 Zbtb5 Zbtb6 Zbtb7a Zbtb7b Zbtb8os Zbtb9 Zc3h10 Zc3h13 Zc3h14 Zc3h15 Zc3h18 Zc3h3 Zc3h6 Zc3h7a Zc3h8 Zc3hav1 Zcchc14 Zcchc17 Zcchc2 Zcchc24 Zcchc4 Zcchc7 Zcrb1 Zdhhc1
Zdhhc12 Zdhhc16 Zdhhc17 Zdhhc20 Zdhhc24 Zdhhc3 Zdhhc6 Zdhhc7 Zdhhc8 Zdhhc9 Zeb2 Zer1 Zfand1 Zfand2a Zfand2b Zfat Zfhx2 Zfhx3 Zfhx4 Zfp1 Zfp105 Zfp110 Zfp12 Zfp120 Zfp133
Zfp142 Zfp143 Zfp146 Zfp157 Zfp18 Zfp189 Zfp207 Zfp212 Zfp213 Zfp217 Zfp219 Zfp239 Zfp24 Zfp251 Zfp263 Zfp266 Zfp273l-ps1 Zfp276 Zfp277 Zfp282 Zfp292 Zfp3 Zfp317 Zfp318 Zfp319
Zfp330 Zfp335 Zfp346 Zfp347 Zfp35 Zfp354a Zfp362 Zfp367 Zfp37 Zfp384 Zfp385a Zfp394 Zfp395 Zfp407 Zfp410 Zfp414 Zfp422 Zfp428 Zfp444 Zfp445 Zfp451 Zfp46 Zfp462 Zfp467 Zfp503
Zfp507 Zfp511 Zfp512 Zfp512b Zfp513 Zfp516 Zfp521 Zfp523 Zfp526 Zfp532 Zfp579 Zfp593 Zfp598 Zfp606 Zfp608 Zfp609 Zfp61 Zfp612 Zfp617 Zfp623 Zfp628 Zfp629 Zfp637 Zfp638 Zfp639
Zfp64 Zfp641 Zfp644 Zfp652 Zfp653 Zfp654 Zfp667 Zfp672 Zfp68 Zfp687 Zfp691 Zfp703 Zfp709 Zfp710 Zfp715 Zfp717 Zfp746 Zfp770 Zfp771 Zfp777 Zfp787 Zfp799 Zfp827 Zfp830 Zfp84
Zfp865 Zfp868 Zfp869 Zfp870 Zfp874b Zfp949 Zfp952 Zfp955a Zfpl1 Zfpm1 Zfr Zfta Zfx Zfyve1 Zfyve16 Zfyve19 Zfyve21 Zfyve27 Zfyve9 Zgpat Zhx1 Zhx3 Zim1 Zkscan1 Zmat1
Zmat5 Zmiz1 Zmpste24 Zmym1 Zmym2 Zmym5 Zmynd10 Zmynd11 Zmynd19 Zmynd8 Znf48 Znf740 Znf768 Znf865 Znfx1 Zng1a Znhit1 Znhit2 Znhit3 Znhit6 Znrd1as1 Znrd2 Znrf2 Zpr1 Zranb1
Zrsr2 Zrsr2-ps1 Zscan20 Zscan21 Zscan22 Zscan25 Zscan29 Zswim1 Zswim4 Zswim7 Zswim9 Zwint Zxdc Zyg11b Zyx Zzef1 Zzz3

Genes annotated directly: confidence 0, Array (365):
Lta, Scg5, Ivl, Nos2, Slc6a3, LOC100909593, Acsm3, Gjb5, Gipr, Cryba1, Or4c52, Kcnq3, Pon1, Hand2, Kat5, Cd5, Mmp11, Fgb, Nlrp6, Ambp, Pip, Cyp4f4, Kcnj1, Cst8, Prl8a7,
Zswim8, Slc14a2, Il4, Mobp, Atp12a, Hsd3b5, Reg1a, Zfp280d, Glra3, Mbl1, Slc13a3, Bmp7, Gng7, Srd5a2, Adcy6, Otc, Pcsk2, Amelx, Scn9a, Cntn4, F1LW26_RAT, Cuzd1, Iqsec1, Nsdhl, Gdi1,
Atp4a, Cnga1, Fgf5, Chchd6, Cd3g, Chrm1, Grm7, Myt1l, Oprpn, Ghsr, Spam1, Akap5, Myo1e, Kcnj13, Tg, Il3, Tcf21, Mdfic, Aadat, Itpka, Pdyn, Col2a1, Fabp7, Oprk1, Sele,
Tac1, Ctnnd2, Vgf, Casp6, Hpcal4, LOC103689933, Hes5, Gzmbl2, Slc4a1, Zp2, Capn8, Agtr2, Cblif, Prodh2, Gabra5, Rab3c, Fbxo2, Foxa3, Semg1, Igll1, B4galt1, Avpr2, Trpc1, Cyp7a1, Gabra1,
Ugt2b35, Renbp, Cyp2c6, Chrm2, Dpys, Cckbr, Pcp4, Ptprn, Chrm4, Rph3a, Ly6c, Slc6a12, Csap1, Chrna4, Cyp2g1, Rims1, Kcnj4, Ehf, Spp2, Apba2, Vom2r75, Cyp2c11, Mgst2, Slc6a1, Sdc1,
Osbpl2, Spon1, B3glct, Mmp3, Guca2b, Il10, Fgg, Alpi, Sst, Gabra3, Htr2a, Axin2, Lbr, Akr1c3l1, Maz, Grpca, Tyro3, Cnga3, Smad4, P22k15, Slc14a1, Myh9, Rplp1l3, Eno2, Psmd10,
Vom1r97, Muc2, Kcnk1, Slc26a1, Tubb5, Slc17a1, Pzp2, Bpifa2, Sstr4, Tmt1b, St6galnac3, Serpini2, Lif, Nrg2, Serpina4, Hbe2, Maco1, Tmem101, Scn8a, Cyp2c23, Prss8, Tgm4, Pax4, D4AED7_RAT, Met,
Cldn7, Msx2, Nr4a3, Rnase3, Tulp1, Kcnab1, Lenep, Calca, Lipc, Pgr, Cyp2b2, Gabra4, Il6, Kcna4, Oprm1, Abracl, Cyp2c13, Akr1d1, Slc6a5, Gpr15lg, Fshr, Crhbp, Slit1, Cerkl, Gabra2,
Lrp2, Gabrb2, Slc3a1, Syn1, Gsta3, Chrnb4, Slc15a1, A2m, Erbb4, Aifm2, Prkcg, Col10a1, Ctla4, Kcnc1, Ptprz1, Adcyap1, Grm2, Cpg1, Slc13a2, Kcnj6, Cps1, Sgk2, Slc12a1, Ankrd24, Tmigd3,
Madcam1, Cyp24a1, Dnase1, Map3k3, Cdh8, Fdxr, Kcnj16, Fcer1a, Ahsg, Emd, Si, Usf2, Klk1c12, Kcna2, Gzmn, Shank1, Gip, Prl8a4, Camk4, Hoxd3, Scgb1d4, Hnmt, Lrrc7, Apoa4, Galnt6,
Egr4, Asgr1, G6pd, Kcne1, Slc27a2, Hal, Serpinb3a, Triobp, Stmn4, Chrm5, Scg3, Olr1, Adra2c, Hist1h2af, Wt1, Acvr1c, Wbp11-2, Crhr1, Cyp4a8, Tnr, Gfi1, Cyp2b3, Sycp3, Asic1, Cd247,
Slc7a3, Prpmp5, Gad2, Ina, Grik2, Atp1a3, Cyp1a2, Padi4, Homer2, Pbsn, Ppp1r9b, Ccnb1, Scgb2a1, Arhgef4, Ptpn21, Rragb, Slc22a1, Top2a, Ppp2r2c, Rph3al, C8b, Ppp1r10, Slc10a2, Ggt1, Cckar,
Folh1, Shank2, Cadps, F1LVL9_RAT, Sult1c3, Grin2a, Fabp1, Isl1, Krt18, Gucy1b2, Cdh17, Fut2, Camkv, Nrcam, Mep1a, S100g, Gabre, Dlg2, Kap, A0A0G2K8X5_RAT, Vom2r53, Scgb1d2, Tacr3, Dspp, Htr4,
Scamp1, Kcnc3, Wdpcp, Rab11fip5, Slc23a3, Prl, Csn3, Chdh, Myl7, Ccl20, Gnaz, Grin2b, Sack1f, Scaf1, Abat, Teddm1a, Exoc7, Mycn, Htr2c, Slc24a2, Rsph1, Crybb2, Wdfy3, Slc34a1, Arr3,
Rgs8, Myrf, Mapk8ip2, Purb, Il1a, Hspa13, Ugt8, F1M7Z6_RAT, Asic2, Defb1, Slc1a6, Fga, Atrx-2, Grm1, Htr7

Genes annotated directly: confidence 1, Array; MIT (677):
Aagab, Abcb6, Abcc9, Abcd3, Abi2, Acly, Acox1, Acsl3, Acsl4, Acsl5, Acvr2b, Acy1, Adcy2, Add1, Add3, Adgrl1, Adgrl2, Adissp, Adprh, Aebp1, Aftph, Agrn, Agt, Agtr1a, Ahcy,
Aif1, Ak2, Akap11, Akap12, Akap8, Akip1, Akr1c14, Aktip, Aldh1a1, Aldh3a2, Aldh5a1, Aldh7a1, Alg10, Alpl, Amhr2, Anapc4, Ankfy1, Anp32a, Anxa4, Anxa5, Aopep, Ap1b1, Ap2a2, Ap4s1, Apba3,
Apbb1, Apc, Apeh, Apex1, Aph1a, Aqr, Arf6, Arfgap1, Arfrp1, Arhgap1, Arih2, Arl3, Arl4a, Arl6ip4, Arl6ip6, Arpc4, Arpc5l, Arpp21, Arrb2, Asl, Atg16l1, Atp13a1, Atp2b1, Atp2c1, Atp6v0a1,
Atp6v1a, Atp6v1c1, Atrn, Azin1, Bad, Bcar1, Bcl2l1, Bet1l, Bhlhe41, Bicd2, Blmh, Bloc1s2, Blvra, Bmyc, Boc, Bpnt1, Brap, Btg2, Bud31, C1qc, C1s, C4h2orf68, C7h22orf23, C8h15orf61, C9h2orf69,
Ca2, Ca4, Camk1, Cand1, Capza1, Casp2, Casp3, Casq2, Cast, Cavin3, Cby1, Ccnd1, Ccnd3, Ccndbp1, Ccnl1, Cd44, Cd47, Cd55, Cd82, Cdc123, Cdc42ep3, Cdc5l, Cdk13, Cdk4, Cebpd,
Cept1, Cgrrf1, Champ1, Chd2, Chkb, Chmp1a, Chordc1, Cibar1, Cipc, Ckb, Clcn3, Clpb, Cmtm6, Cnn3, Cnnm4, Cnot2, Cnpy2, Cnrip1, Col11a1, Col4a5, Comt, Copz1, Cox4i2, Coxfa4l2, Cp,
Cpq, Cpsf4, Cpsf7, Crem, Crip2, Crot, Csnk1d, Ctbs, Ctsc, Ctsk, Ctss, Cxcl14, Cyb5b, Cyba, Cyp1b1, Cyp2d4, Cyp4f6, Cyth2, Dapk3, Dbn1, Dclk1, Ddost, Ddrgk1, Ddx21, Ddx50,
Deaf1, Dgat1, Dgcr6, Dgka, Dhx36, Dhx9, Dis3l2, Dlg1, Dlgap4, Dmac2, Dnajb1, Dnajb9, Dnajc5, Dnm1l, Dnm2, Dock9, Dpm2, Dtd1, Dus1l, Dusp6, Dut, Dync1h1, Dync1i2, Dyrk1a, Ece1,
Edem3, Eed, Efemp1, Eftud2, Egln3, Egr1, Ehmt2, Eif2ak2, Eif2b1, Eif2b3, Eif2b5, Eif2d, Eif3d, Eif4e2, Eif5, Enpp2, Entpd2, Ephx1, Ephx2, Ercc1, Ergic1, Erp29, Exoc3, Fabp5, Fam135a,
Fam32a, Farsa, Fbxo22, Fbxo38, Fer, Fggy, Fmo1, Fn3k, Fntb, Fos, Foxk2, Foxn3, Fryl, Fstl1, Furin, Gabbr1, Gamt, Gas7, Gclm, Ggh, Gipc1, Glg1, Gnb1, Gnb2, Gnptg,
Gon7, Gpam, Gphn, Grb2, Grip2, Grk6, Grn, Gse1, Gsk3b, Gsta4, Gstk1, Gtf2f2, Gtf3c1, Gucy1a1, Guk1, H2ax, Hagh, Hbp1, Hdhd2, Hgs, Hk1, Hmga1, Hmgcl, Hmgcr, Hmgcs1,
Hmox2, Hnrnpd, Hnrnpf, Hs6st1, Hsd11b1, Hsd17b12, Hsd3b7, Hsf1, Hspa4, Hyou1, Id1, Id2, Id3, Ide, Idh1, Idi1, Ifitm10, Ift25, Il33, Il4r, Il6r, Imp3, Impa1, Inf2, Ing4,
Ino80e, Insig1, Irf1, Irf3, Isoc2b, Itga7, Itpr1, Jup, Kalrn, Kcna5, Kcnj12, Kdr, Kiaa0930, Kif13a, Kif3c, Kifc3, Klf4, Klhl22, Kxd1, Kyat1, Lamb2, Lemd2, Lgals3, Lims1, Lipa,
Litaf, Lox, Loxl1, Lrpap1, Lrrc59, Lysmd4, Lztr1, Macroh2a1, Man2b1, Man2c1, Map1a, Map1b, Map2k5, Map2k6, Map3k12, Mapk9, Mapkapk3, Mapt, Marchf8, Matr3, Mdm2, Mecr, Med6, Medag, Mgat1,
Mgll, Mgst1, Minpp1, Mios, Mlst8, Mmp2, Mms19, Mpdz, Mphosph8, Mrpl24, Mrpl38, Mrpl44, Mrps11, Msh2, Mt2, Mta1, Mtfr1, Mthfd1, Mtmr10, Mtor, Mtrf1l, Mxi1, Mybbp1a, Mycbp2, Myl12b,
Myl4, Myog, Naa15, Nae1, Nap1l1, Ncam1, Ncaph2, Nckap1, Ncoa4, Ncs1, Ndrg3, Nfe2l2, Nfia, Nfib, Nfkbia, Nfyb, Nfyc, Nme6, Nmt1, Nolc1, Nos3, Npepps, Npr1, Nqo1, Nr3c1-2,
Nras, Nrp1, Nucb1, Nup153, Nup58, Nup88, Nxf1, Oxnad1, P2rx6, P2ry2, P4ha1, Pacs1, Papola, Parp1, Paxx, Pc, Pcbp4, Pcm1, Pcmtd2, Pcsk7, Pcyt2, Pdcd10, Pdcl, Pde2a, Pde4a,
Pde4b, Pdgfra, Pdia4, Pdlim1, Pet100, Pex14, Pex6, Pfdn2, Pfkfb2, Pggt1b, Pgrmc1, Phax, Phf20, Phldb1, Pi4kb, Pigf, Pip4k2c, Pip4p1, Pisd, Pitpnb, Plaa, Plau, Plcb4, Plcl1, Plekha1,
Plekhm2, Plekho1, Plin2, Plod3, Plpp3, Plrg1, Pmepa1, Pnpo, Pnrc2, Polb, Polr2g, Polr3a, Por, Ppard, Ppat, Ppdpf, Ppid, Ppif, Ppp1r12a, Ppp5c, Ppp6c, Ppt1, Ppt2, Prim1, Prkacb,
Prkcd, Prkce, Prmt1, Prmt7, Prpsap1, Prpsap2, Psme2, Ptbp1, Ptk2, Ptpmt1, Ptpn1, Ptpn2, Ptpn23, Ptpn3, Ptpra, Ptprm, Ptprs, Pttg1ip, Pxmp2, Pxn, Rab14, Rab4b, Rabep1, Rala, Ralb,
Ralgapa1, Ralgds, Rara, Rb1, Rbck1, Rbp4, Rcn3, Rev1, Rfc4, Rfk, Rhob, Rhoc, Ric8a, Rnaseh2a, Rnf130, Rnh1, Rnmt, Rpa3, Rpap2, Rpp21, Rps6kb1, Rrad, RT1-Ba, RT1-Da, RT1-S3,
Rtn1, Ruvbl1, S100a4, S100b, Safb, Sart1, Sart3, Scamp2, Scarb1, Scfd1, Sdc4, Sdcbp, Sec31a, Sec62, Serinc3, Serinc5, Serp1, Sfxn3, Sgk1, Sh2b1, Sirpa, Sirt7, Skic8, Slc11a2, Slc12a2,
Slc12a4, Slc25a10, Slc25a30, Slc30a4, Slc35b1, Slc4a2, Slc8a1, Slfn5, Smad2, Smc1a, Smc4, Smn1, Snap23, Snd1, Snx4, Sord, Sort1, Sos1, Spa17, Spr, Sptan1, Srpk2, St3gal2, Stard3, Stk25,
Stk38, Stmn1, Strn4, Stx12, Stx5, Stx8, Sumo1, Supt5h, Supv3l1, Svbp, Syngr1, Taf6, Taldo1, Tango2, Tars1, Tatdn2, Tbc1d23, Tbce, Tbk1, Tcp11l2, Tf, Tgfb3, Tgfbr3, Thop1, Thra,
Thy1, Timm10b, Timp1, Tjp1, Tkt, Tmem183a, Tmem214, Tmem47, Tmem69, Tmpo, Tnfrsf21, Tnfsf13, Tnk2, Tnrc6b, Tom1l2, Top1, Tpd52l2, Tpm4, Tprg1l, Tpst2, Trap1, Trappc1, Trappc10, Trim3, Tspan3,
Tspo, Ttc3, Tubg1, Tvp23b, Twf1, Txnrd1, Txnrd2, Ubac2, Ube2g2, Ube2i, Ube2j2, Ube2q2, Ubqln1, Ubr1, Ubr5, Ubtf, Ucp2, Ucp3, Ulk2, Unc119, Usf1, Uso1, Vamp1, Vat1, Vcf1,
Vegfb, Vezf1, Vhl, Vmp1, Vps26a, Vps33b, Vps45, Vps4a, Vwf, Wdr74, Wfdc1, Wiz, Xdh, Xpnpep1, Xtbd1, Yif1a, Ylpm1, Ythdc1, Ywhab, Zbtb38, Zc3h4, Zdhhc5, Zfp180, Zfp423, Zfp775,
Zmym3, Zmym4

Genes annotated directly: confidence 0, Array | confidence 1, MIT (514):
Abcc8, Abhd14b, Acaa1a, Acadsb, Aco1, Acot2, Actr2, Acvr2a, Adar, Adarb1, Adrb2, Afdn, Aggf1, Alad, Aldh1l1, Amacr, Amigo1, Ampd3, Anapc15, Ankib1, Ankrd1, Anpep, Anxa3, Ap1s1, Ap3m1,
Ap3m2, Apmap, Apol3l1, Aqp7, Arf2, Arhgef7, Arl10, Arl2, Arl5a, Arnt, Arrdc1, Arsb, Asah1, Asb1, Ate1, Atf2, Atf3, Atic, Atosb, Atp2a3, Atp2b4, Atp6v1b2, B4galt6, Bacc1, Bak1,
Bbip1, Bcl2l2, Bet1, Bid, Bmp6, Bok, Bud13, C1qtnf6, C5ar1, C7h8orf33, Calml4, Camk2g, Camlg, Cap1, Capg, Cars2, Casz1, Cbfa2t2, Ccn1, Ccnc, Cd200, Cd38, Cdc25b, Cdc42bpa, Cdc42bpb,
Cdipt, Cdkn1a, Celf2, Cenatac, Cep104, Cfp, Cgref1, Chd6, Chp1, Clk3, Cmss1, Cnp, Cnppd1, Cntf, Cntfr, Copz2, Cpa1, Cpd, Cpt1a, Cptp, Cpz, Creb1, Creg1, Crispld2, Crk,
Crppa, Csad, Cspp1, Csrp2, Cul2, Cwf19l2, Cxcr4, Cxxc5, Dab2, Dapk2, Dcaf7, Dcakd, Ddah1, Ddit3, Ddr2, Ddx39a, Dglucy, Dhrs7b, Dlc1, Dnm1, Dnmt1, Dpp3, Dpp4, Dpy19l1, Dpysl2,
Dynlt1, Eaf1, Efna1, Ehd4, Eif2b2, Eln, Emc8, Enpp3, Epb41, Ercc8, Esm1, Ets1, Evi5, Evl, Exoc6, Exosc9, F2r, Fam216a, Fance, Fbxo21, Fbxo30, Fen1, Fgfr1, Fgfr1op2, Fra10ac1,
Frmd6, Fuca1, Fxyd2, Fyn, Gak, Galnt1, Galt, Gatm, Gbp2, Gchfr, Gclc, Gfer, Ggcx, Gja1, Gna12, Gnao1, Gnb5, Gne, Gng10, Golga2, Golgb1, Gorasp1, Gramd4, Grk2, Gsr

Identifier: BTO:0001103
Parent terms: is a muscle; part of vertebrate muscular system; part of skeletal system
Child terms with annotated genes: leg muscle (10482)
